Set: Decreased Fatty Acid Oxidation MP:0014172
Species: Mus musculus
Database: Enrichr library MGI Mammalian Phenotype Level 4 2024
Set type: genes associated with a phenotype
Resource: http://www.informatics.jax.org/

Genes (11):
Prdx3, Pon3, Fmo5, Tmlhe, Nadk2, Plin5, Ppara, Sik2, Ceacam1, Elovl6, Pank1
